Organism: Homo sapiens
Source: Enrichr library Rummagene kinases
Set type: gene sets mined from supplementary tables of open-access papers
Resource: https://rummagene.com/

Genes (87):
- ADAM12 (ADAM metallopeptidase domain 12)
- ALK (ALK receptor tyrosine kinase)
- BMP4 (bone morphogenetic protein 4)
- CCR3 (C-C motif chemokine receptor 3)
- CD96 (CD96 molecule)
- CEACAM1 (CEA cell adhesion molecule 1)
- CEACAM5 (CEA cell adhesion molecule 5)
- CEACAM6 (CEA cell adhesion molecule 6)
- CEACAM7 (CEA cell adhesion molecule 7)
- CHST4 (carbohydrate sulfotransferase 4)
- CNTN1 (contactin 1)
- CNTN3 (contactin 3)
- CNTNAP3 (contactin associated protein family member 3)
- CNTNAP3B (contactin associated protein family member 3B)
- CNTNAP3C (contactin associated protein family member 3C)
- CNTNAP5 (contactin associated protein family member 5)
- COL6A3 (collagen type VI alpha 3 chain)
- COL6A6 (collagen type VI alpha 6 chain)
- CPXM2 (carboxypeptidase X, M14 family member 2)
- CRYAA (crystallin alpha A)
- CYP1B1 (cytochrome P450 family 1 subfamily B member 1)
- DDR1 (discoidin domain receptor tyrosine kinase 1)
- EYA4 (EYA transcriptional coactivator and phosphatase 4)
- F11R (F11 receptor)
- FERMT1 (FERM domain containing kindlin 1)
- HEY1 (hes related family bHLH transcription factor with YRPW motif 1)
- IGF1R (insulin like growth factor 1 receptor)
- IGFBP7 (insulin like growth factor binding protein 7)
- ITGB6 (integrin subunit beta 6)
- LCP2 (lymphocyte cytosolic protein 2)
- LEF1 (lymphoid enhancer binding factor 1)
- MEIS1 (Meis homeobox 1)
- MYO3B (myosin IIIB)
- NID2 (nidogen 2)
- NRG1 (neuregulin 1)
- NRXN1 (neurexin 1)
- NTRK3 (neurotrophic receptor tyrosine kinase 3)
- OMG (oligodendrocyte myelin glycoprotein)
- OR10H1 (olfactory receptor family 10 subfamily H member 1)
- OR10H2 (olfactory receptor family 10 subfamily H member 2)
- OR10H5 (olfactory receptor family 10 subfamily H member 5)
- OR10S1 (olfactory receptor family 10 subfamily S member 1)
- OR13C8 (olfactory receptor family 13 subfamily C member 8)
- OR13F1 (olfactory receptor family 13 subfamily F member 1)
- OR13G1 (olfactory receptor family 13 subfamily G member 1)
- OR3A1 (olfactory receptor family 3 subfamily A member 1)
- OR4A47 (olfactory receptor family 4 subfamily A member 47)
- OR4A4P (olfactory receptor family 4 subfamily A member 4 pseudogene)
- OR51E1 (olfactory receptor family 51 subfamily E member 1)
- OR52N5 (olfactory receptor family 52 subfamily N member 5)
- OR5B2 (olfactory receptor family 5 subfamily B member 2)
- OR5L1 (olfactory receptor family 5 subfamily L member 1)
- OR5L2 (olfactory receptor family 5 subfamily L member 2)
- OR5M3 (olfactory receptor family 5 subfamily M member 3)
- OR5M9 (olfactory receptor family 5 subfamily M member 9)
- OR5T1 (olfactory receptor family 5 subfamily T member 1)
- OR6B1 (olfactory receptor family 6 subfamily B member 1)
- OR6B2 (olfactory receptor family 6 subfamily B member 2)
- OR6B3 (olfactory receptor family 6 subfamily B member 3)
- OR6C6 (olfactory receptor family 6 subfamily C member 6)
- OR6K6 (olfactory receptor family 6 subfamily K member 6)
- OR8B2 (olfactory receptor family 8 subfamily B member 2)
- OR8B3 (olfactory receptor family 8 subfamily B member 3)
- PCDH20 (protocadherin 20)
- PCDH9 (protocadherin 9)
- PCDHB10 (protocadherin beta 10)
- PCDHB14 (protocadherin beta 14)
- PCDHB9 (protocadherin beta 9)
- PROK2 (prokineticin 2)
- PSG1 (pregnancy specific beta-1-glycoprotein 1)
- PSG3 (pregnancy specific beta-1-glycoprotein 3)
- PSG4 (pregnancy specific beta-1-glycoprotein 4)
- PSG6 (pregnancy specific beta-1-glycoprotein 6)
- PSG7 (pregnancy specific beta-1-glycoprotein 7)
- PSG8 (pregnancy specific beta-1-glycoprotein 8)
- PSG9 (pregnancy specific beta-1-glycoprotein 9)
- RBP3 (retinol binding protein 3)
- RDH12 (retinol dehydrogenase 12)
- ROS1 (ROS proto-oncogene 1, receptor tyrosine kinase)
- RP1 (RP1 axonemal microtubule associated)
- RPE65 (retinoid isomerohydrolase RPE65)
- RS1 (retinoschisin 1)
- S1PR1 (sphingosine-1-phosphate receptor 1)
- TAS2R1 (taste 2 receptor member 1)
- TAS2R41 (taste 2 receptor member 41)
- TAS2R42 (taste 2 receptor member 42)
- TGFBI (transforming growth factor beta induced)

Set: PMC4219757-pone.0111515.s002.xlsx-GO Terms With DDR1 Or TGFBI-DDR1-shRNA 5 Vs Parental Score DDR1
Study: PMC4219757
